Organism: Rattus norvegicus
Source: Rat Genome Database disease ontology annotations
Evidence codes: ISO sequence orthology

Genes annotated directly (1):
- Nbea (neurobeachin): ISO from OMIM; ISO from ClinVar PMID:12746398

Disease: NEURODEVELOPMENTAL DISORDER WITH OR WITHOUT EARLY-ONSET GENERALIZED EPILEPSY
A disease characterized by global developmental delay apparent from infancy or early childhood. Affected individuals have variably impaired intellectual development, speech delay, and behavioral abnormalities. Brain imaging is essentially normal and there are no significant accompanying neurologic or systemic abnormalities.
Identifier: DOID:9004635
Synonyms: NBEA-RELATED COMPLEX NEURODEVELOPMENTAL DISORDER; NEDEGE
Parent terms: is a epilepsy; is a Neurodevelopmental Disorders
